GTEx Ovary 20-29 vs 50-59
Homo sapiens, Enrichr library GTEx Aging Signatures 2021

Set type: genes differentially expressed between older and younger samples
Resource: https://gtexportal.org/

Up-regulated or higher (250):
ABCC8, ACADL, ACTA1, ACY3, ADCY8, ADRA1A, ADRA2C, AIM2, ALAS2, ALX1, AMPD1, ANKRD20A11P, ANKRD30BL, ANKS1B, ANO4, ASCL1, BDKRB1, BDKRB2, BEX5, BMP7, BMPR1B-DT, C12orf56, C14orf39, CACNA2D3-AS1, CACNG6,
CARTPT, CCDC160, CCL28, CCL8, CD83, CES1P1, CFAP61, CHFR-DT, CHI3L1, CKM, COBL, COL6A4P1, CRYGD, CRYGEP, CST11, CTAGE8, CXCL10, CXCL11, CXCL14, CYMP, CYP19A1, CYP4F29P, CYSLTR2, DKK1, DLK1,
DMRTA1, DNAH11, DNAI3, DPP6, DUSP26, EEF1A1P17, EMILIN3, EPHA5, EPHA5-AS1, ERICH2, ERICH2-DT, FAM225A, FAM225B, FGF10-AS1, FGF20, FIRRE, FOXG1, FOXP2, FRMD6-AS2, GABRA2, GABRE, GABRG1, GACAT3, GAL3ST2, GALNT13,
GPR15, GRID2, H2BC7, HBA1, HBA2, HBB, HBD, HBM, HCRTR2, HHATL, HJV, HMSD, HNRNPCL1, HOXA10, HOXA11, HOXA11-AS, HOXB-AS3, HOXD11, ICAM5, IDO1, IGFBP1, IGSF5, INSYN2B, INTS4P1, IRX6,
JCHAIN, KBTBD11-OT1, KCNK2, KCNQ5, KLHL40, KLK6, KLRC2, KRT7-AS, KRT81, KRT85, KY, LGALS17A, LHFPL3, LINC00519, LINC00543, LINC00954, LINC01016, LINC01028, LINC01497, LINC02310, LMO3, LOC100130587, LOC100286946, LOC107986032, LPAR3,
LRRC14B, LRRIQ1, MAT1A, MCOLN3, MIR137HG, MIR670HG, MLXIPL, MMD2, MNX1-AS2, MSLN, MUC16, MYBPC1, MYCBP2-AS2, MYH2, MYL1, MYL11, MYL2, NALCN, NALCN-AS1, NCR3, NDST4, NEFM, NKX3-2, NKX6-1, NPFFR1,
NR4A2, NUGGC, NUTM2E, OR4A40P, OR4A41P, OR8T1P, PAGE4, PAMR1, PANTR1, PAPPA2, PASD1, PCARE, PCSK1N, PDE11A-AS1, PDYN-AS1, PKIA, PLA2G2D, PLAC9P1, PLAG1, PLEKHS1, POU2AF1, POU3F3, PRRG3, PRSS16, PRSS22,
PRSS57, PTCHD4, PURPL, RAB6C-AS1, RARRES1, RASGRF1, RBKS, REN, RGS20, RHOXF1P1, RIMS2, RNF128, RORB, RPL10P13, RPL13P2, RPL14P4, RPL21P20, RPL21P37, RPL23AP61, RPL23AP74, RPRM, RPS10P6, RPS13P8, RPS16P4, RPS3AP36,
RSPO1, RSPO3, SALL1, SERPINA12, SLC1A3, SLC30A10, SLC34A2, SLC5A8, SLC6A15, SLITRK3, SLITRK4, SLN, SNORD14E, SNRPCP16, SORCS1, SORCS3, SP5, SPATA18, SRARP, SST, SSTR3, STMN2, STRA6, STRIT1, TAFA4,
TAS2R43, TBC1D3D, TBX18, TCEAL6, TEX11, TMEM100, TMEM196, TMEM200C, TMEM221, TPTEP1, TRDN, TRIM55, UBD, UNC13C, UNC5B-AS1, VGLL2, VSNL1, VSX1, WDR86-AS1, WNK4, WNT10A, WNT2, ZBED2, ZNF385B, ZNF804B

Down-regulated or lower (250):
ABCB11, ABCC12, ACAN, ACOXL, ACTL7B, ACTL8, ADAD1, ADAM29, ADAMTS14, ADAMTS18, ADCYAP1, AGBL1, ALLC, AMH, ANGPTL4, ANPEP, APLNR, ASPM, ASTL, B3GNT3, BARHL2, BMP3, BRDT, BUB1, C5orf47,
CA4, CAMK2N2, CAPN13, CASR, CBLN2, CCKBR, CCL18, CCNI2, CD300LG, CDH17, CDX2, CEACAM21, CEACAM22P, CELA3A, CELA3B, CHRNA3, CHRNB4, CLEC1B, CLEC4C, CPA3, CR2, CRABP1, CREB3L3, CRP, CSMD1,
CT69, CTRB1, CTRB2, CTSV, CYP17A1, CYP2C18, DACT2, DAPL1, DAZL, DCAF8L2, DCC, DCDC2C, DDX4, DIAPH3, DLGAP5, DMRTB1, DNAH3, DPPA3, DSCAM, DTL, DTX1, E2F7, EFNA2, EGFL6, EIF4E1B,
ELOVL2-AS1, ENPP2, EPHA8, ESCO2, F2RL1, FAM124B, FAM167A, FAM167A-AS1, FAM78A, FBN2, FCN3, FEZF2, FGA, FGB, FIGLA, FOXQ1, FOXR1, FSTL4, FUT5, GABBR2, GABRG3, GABRP, GDF3, GKN1, GLI1,
GLRA2, GP2, GPIHBP1, GREM1, GRIK1, GSTA2, GTSF1, H1-8, HABP2, HAPLN1, HDC, HJURP, HMGCS2, HR, HSF5, HTR7, IFNA13, IFNA6, IGF2BP1, IGF2BP3, IHH, IL10, IL31RA, INA, INHBB,
INHBE, INSL3, JAKMIP2-AS1, KCNIP4-IT1, KCNJ6, KCNQ1-AS1, KHDC3L, KPNA7, KRT36, LAD1, LCN8, LDHAL6A, LHX8, LINC00567, LINC00698, LINC01224, LINC01356, LINC01451, LINC01511, LINC01582, LINC01630, LOC101927845, LOC105373780, LOXHD1, LRRC18,
LRRC38, LUZP2, LY86-AS1, LYPD4, MAEL, MAGEB2, MDGA2, MIXL1, MROH2A, MUC2, MYBL2, MYO18B, MYO1H, MYOCOS, NALF1, NEIL3, NEUROG1, NGB, NLRP12, NLRP13, NLRP2, NLRP4, NLRP5, NLRP7, NLRP9,
NOBOX, NPTX2, NR2E1, NXPH1, OOSP2, OPRK1, OR51E1, ORM1, PABPN1L, PADI6, PAK5, PBK, PHEX, PHGR1, PIANP, PIWIL1, PIWIL3, PKD1L3, PNLIP, PRR23E, PRSS1, PRSS2, PTH2R, REC114, REG1A,
REG1B, RIMS1, RNF17, SALL3, SAMD5, SCAT1, SHISA2, SHISA8, SKA1, SLC15A1, SLC17A8, SLC38A8, SLC6A5, SLCO5A1, SOHLH2, SPTA1, SSTR5-AS1, ST8SIA2, STAB2, STC1, SULT1B1, SYT16, TAT, TBPL2, TCL1A,
TDH-AS1, TDRD1, THSD7B, TKTL1, TLE7, TNNI3, TPSB2, TPSD1, TPTE, TRIM50, TTK, TUBB7P, TUBB8, TUBB8B, TUBB8P4, UNC5A, UNC5D, VRTN, WEE2, XCR1, ZAR1, ZAR1L, ZP1, ZP2, ZP4
